Organism: Homo sapiens
Source: Probes & Drugs

Targets (6):
- CYP2C19 (cytochrome P450 family 2 subfamily C member 19): biochemical pActivity 4.4
- RORC (RAR related orphan receptor C): biochemical pActivity 5.82
- NPC1 (NPC intracellular cholesterol transporter 1): biochemical pActivity 5.55
- TP53 (tumor protein p53): biochemical pActivity 4.9
- CYP2C9 (cytochrome P450 family 2 subfamily C member 9): biochemical pActivity 6.45
- CYP1A2 (cytochrome P450 family 1 subfamily A member 2): biochemical pActivity 5.2

Compound: ML236
